Organism: Homo sapiens
Source: TargetScanHuman 8.0
Method: default predictions from seed matches in 3' UTRs; a lower score predicts stronger repression

Cumulative weighted context++ score -0.4 or lower (27):
- AP1AR (adaptor related protein complex 1 associated regulatory protein)
- BAZ2A (bromodomain adjacent to zinc finger domain 2A)
- CDC50A (cell division cycle 50 P4-ATPase accessory subunit A)
- CLDN11 (claudin 11)
- CTDSPL (CTD small phosphatase like)
- EPDR1 (ependymin related 1)
- FGFR3 (fibroblast growth factor receptor 3)
- FKBP5 (FKBP prolyl isomerase 5)
- FZD8 (frizzled class receptor 8)
- GMPS (guanosine monophosphate synthase)
- HES7 (hes family bHLH transcription factor 7)
- HOXA1 (homeobox A1)
- HS3ST2 (heparan sulfate-glucosamine 3-sulfotransferase 2)
- HS3ST3B1 (heparan sulfate-glucosamine 3-sulfotransferase 3B1)
- KBTBD8 (kelch repeat and BTB domain containing 8)
- LRRC8B (leucine rich repeat containing 8 VRAC subunit B)
- MTOR (mechanistic target of rapamycin kinase)
- NR6A1 (nuclear receptor subfamily 6 group A member 1)
- NTRK3 (neurotrophic receptor tyrosine kinase 3)
- PPP3CA (protein phosphatase 3 catalytic subunit alpha)
- RASGRP3 (RAS guanyl releasing protein 3)
- RAVER2 (ribonucleoprotein, PTB binding 2)
- SMARCA5 (SNF2 related chromatin remodeling ATPase 5)
- ST6GALNAC4 (ST6 N-acetylgalactosaminide alpha-2,6-sialyltransferase 4)
- TRIB1 (tribbles pseudokinase 1)
- TRIB2 (tribbles pseudokinase 2)
- TTC39A (tetratricopeptide repeat domain 39A)

Score from -0.4 to -0.2 (24):
ETV3, TRIM71, INSM1, IGF1R, DESI2, PI15, TAOK1, CDYL2, DENND2B, MTMR3, SLC44A1, CEP85, SMARCD1, GRHL1, PPP1CB, MBNL1, KDM6B, NXF1, TMEM135, NIPBL, RRAGD, ZBTB7A, ZZEF1, CYP26B1

Score weaker than -0.2, or not scored (8):
AGO2, BMPR2, FZD5, ICMT, RMND5A, SATB1, THAP2, ZNRF2

microRNA family: miR-99-5p/100-5p (seed ACCCGUA)
Members: hsa-miR-100-5p AACCCGUAGAUCCGAACUUGUG; hsa-miR-99a-5p AACCCGUAGAUCCGAUCUUGUG; hsa-miR-99b-5p CACCCGUAGAACCGACCUUGCG
